Phenotype: normal growth on L-thialysine
Species: Schizosaccharomyces pombe
Database: PomBase single-locus phenotype annotations
Description: A phenotype in which vegetative cell population growth is normal (i.e. indistinguishable from wild type) in a medium containing L-thialysine.
Identifier: FYPO:0001526
Synonyms: normal cell population growth in presence of L-thialysine; normal cell population growth on L-thialysine; normal vegetative cell population growth on L-thialysine
Parent terms: is a normal vegetative cell population growth

Genes whose perturbation gives this phenotype (1):
- rhb1 (Rheb GTPase Rhb1): rhb1-T42A (amino_acid_mutation, Not assayed or wild type, cell growth assay) PMID:16262791; rhb1-S34A (amino_acid_mutation, Not assayed or wild type, cell growth assay) PMID:16262791; rhb1-N41A (amino_acid_mutation, Not assayed or wild type, cell growth assay) PMID:16262791
